Organism: Homo sapiens
Source: Harmonizome dataset CCLE Cell Line Gene Expression Profiles
Set type: cell line
Association: gene-cell line associations by differential expression of gene across cell lines
Measurement: gene expression by microarray

High expression (197):
NKAIN4 WNT2B FLJ16779 GH1 CSHL1 CSH2 UBE2E2 MMP7 SPATA17 PRRC1 CPNE8 CSH1 GH2 CLSTN2 LEFTY1 KLF8 DRC11 LOC642852 LRFN3 SLC12A3 AFAP1L2 RNASET2 CPM SLC6A1 ZNF529
ALDH7A1 GPC4 COL18A1 LOC100132735 FOXS1 MNMIP1 ACLY CYRIB SLC35F5 ANGPTL7 FLJ21369 LMCD1 BMF SUPT3H COL4A1 DNAAF9 C6orf120 LEFTY2 PDGFB COL4A4 SEPTIN8 PTK7 MYL1 ITGAV ITGB6
NEURL3 ARMH4 UGT3A1 LOC100505727 SLCO2A1 MAP4K3 GJA8 LAMC1 ZFHX4 ORC3 STAT1 MEGF8 CLEC4E LPAR4 RHPN2 PLD3 SSC4D CLSTN1 VTCN1 YPEL2 PPME1 KCNA5 CNOT11 PRKN RBKS
MYL10 HMCN1 VPS35L EGOT YIPF4 TNFAIP2 RARS2 PSENEN SYCP1 CYP1A2 DHX57 THRB GALNT14 RWDD2A PNMA8A CAHM EDN1 TMEM178A ADGRB3 SLC6A6 GARRE1 NCSTN ZNF248 NLRP5 MBD5
PAGE4 FAM222B SLC6A12 PGM2L1 HMGCLL1 TSBP1 HM13 ZNF585A NLRP2 ZNF404 CCNYL2 CRELD1 ME3 HIVEP1 RXFP1 BIRC6 NUMBL DCDC2 MAB21L3 DOP1A MACROD2 MEN1 AFDN-DT TCF24 MATN3
TBX21 IRAG1-AS1 SULT1C4 CYS1 CLDN6 CCNC LINC00470 FILIP1 LTB BABAM2 SLC7A10 NUAK2 GLS HOXA5 SLN SFT2D1 CDH6 JAG1 ZNF565 DNAJB13 ANKRD33B CAPN6 SEC31A ZNF260 ALKBH6
QPRT RAPGEF3 HOXA2 C5orf15 PIK3IP1 TTC9C SEZ6L2 PAAF1 ZNF423 COL4A2 WNT7A PLCB4 SDHAF1 RASGEF1A COL26A1 ART5 ZNF382 LOC100507487 COL11A1 ZNF608 JAK1 FKBP1B DMAC2 EPYC RBMS1
TCF15 PF4V1 PTPRM GANAB PPM1B UGCG ADAMTS3 MEGF6 ITGB3 THSD7B SNHG14 ARHGAP29 LIX1 ZNF793 TMEM216 PLEKHG2 TLCD2 CCNJL CDC42BPB CLDN16 WDR27 CERCAM

Low expression (392):
TRIM65, TTTY10, JRK, SELP, SLC30A10, POU3F3, FAM174C, BRAT1, LRTM1, HHATL, IAH1, GUCA2B, RHBDL3, SRSF10, LOC285692, OR51B6, NDUFA7, SLC5A9, LUZP4, ARL11, LILRB5, CD320, LRRN4CL, XPOT, FCRL4,
TSHZ1, PTCHD1, ZFP42, XPA, SLC17A8, RIT2, PSG4, KGD4, DUS3L, LINC00593, PTGR3, CHL1-AS2, PSMG3, RFESD, TIMM44, MRO, SLC1A2, AGGF1, NFAM1, PVALB, TRBV7-3, SMG7-AS1, KCNE1, GAGE1, TRIM35,
FOXE3, SPPL2C, IGKV1D-8, CFAP65, ACSBG1, ARHGEF15, MED10, RUNX1T1, SP7, GP5, SV2B, EMC10, WDR4, MRPL54, PCNT, FRMD1, UBE2M, MMP20, PPP1R8, PTGER3, CHMP2A, TECTB, ETFDH, PROK1, PHF20L1,
CCR9, DCAF4L1, WWTR1-AS1, SAMD3, ITIH1, PPDPFL, AGTR1, DUOX2, DNAJC27-AS1, RANBP3, NQO1, P2RY12, KLHL11, JARID2-AS1, MRM2, DIO2, GALNT9, NRK, ROR2, ZIC4, PAX9, H2AZ2, SUCNR1, NPY6RP, DHX58,
ZNF747, IGSF5, OMP, SMIM7, EDN3, RXFP3, G6PC1, ABHD6, NOL8, RNF212, LONP1, OLIG1, LOC100506797, SENP1, CCDC85A, ARHGAP20, AMN, MICOS10, GTF2A2, NEGR1, LOC653160, PDE8B, PDE1C, MCF2, KAZALD1,
BCORP1, LOC388780, LINC00261, THOP1, WDR24, TREX1, OPN5, LINC00518, OR5P3, DNAJC8, LRRC2, PDE6C, AFG3L1P, FCN3, NALCN, ST7-OT4, OR10A3, NEFM, HCG4B, TGFB3, LOC100506274, RPS19BP1, SREK1, PPM1M, PRSS30P,
IDH3A, CHAMP1, DGCR8, COX7A1, ZNF428, ZFYVE28, FZR1, TEX26-AS1, JMJD8, CASP6, PLCXD2, TXNL4B, PMCHL2, MYBPH, BDP1, TAS1R1, AQP10, EWSAT1, IKZF3, CIAO2B, GNAT3, PLXNC1, MYD88, WFIKKN2, GK2,
ABHD5, MRPS11, PRR35, CRB2, PLP2, TTLL11, TAS2R41, KRTAP4-3, EIF2B5, PYDC1, CRYBB2, ATG12, MUL1, OR14J1, ABCB8, GOLGA6L2, LRRC3B, PLRG1, LMX1A, IRX5, TTTY11, BAG1, ZSWIM5, WDR36, GABRG1,
PSMC3, NRF1, PIGY, DNAH7, LYPLAL1, NCF4, DIS3L, ANKFN1, LANCL2, SNTN, NOL12, ADI1, TRIML1, TRMO, CHST9, SDR9C7, IL40, USP1, DYNLT2, CYP27B1, MYPN, TNN, CDO1, HP1BP3, PNPLA7,
MAPT-AS1, RAMP3, WDR76, CCL11, CD1C, S1PR3, STPG4, USP16, GPR50, MSLN, HLA-DRA, CENPU, SLIT2-IT1, SLC4A8, EHBP1L1, CALML4, HEATR4, TRNAU1AP, AMDHD2, AIFM2, GCOM1, SMIM21, MRPL36, LRRC58, UBR7,
SLBP, STARD6, AGAP11, MYO15A, GPR6, TMEM106C, CLPP, NDUFA6, TNFSF18, ANKH, TAS2R9, CALCA, FGF10, PSMD7, LILRA5, MCOLN1, DDX39A, LINC00051, MUCL1, LINC01816, DPP7, CCDC190, CYP4Z1, HPS1, PPARGC1A,
UBL4A, TOR3A, KLHL18, TRA2B, IFNG, LOC100130815, GAS2L2, ZBTB40, AKR7A2, DNAH10, UBAP1L, PPP2R2B, RAB35, ATP6V0B, LINC00427, NCR2, LOC100505853, CBLL2, PNMT, NAA11, LENG1, NDUFAB1, PDC, ATMIN, GPR82,
CRYGS, IL3RA, UBE2QL1, PCSK1, LOC100128239, SLC20A1, DMBT1, GPRIN3, GRIK1-AS1, CAMK4, SGCD, ZFY, LINS1, SCML4, CCDC163, DDB2, COG4, ACACB, BEST1, MIER3, C8orf33, IL17A, POLR2A, TSGA13, PRRX1,
CBFB, NAT14, IPO11, CFAP58, CYP2C18, GFI1B, GIN1, OPALIN, NPAS4, SLC24A2, MBNL1, DCTN6, E2F7, MTREX, SPATA31D1, AQP2, FAM111B, DHX9, POSTN, KCNA1, SFTA3, NKD1, LINC02907, NAPRT, CHRNA2,
CMTM1, NUDT4, CLDN17, HSPA14, ACTL7A, IZUMO2, SIGLEC17P, PARP16, ZNF598, DEFB129, OR1A1, SERPINB12, IGHV1-69, LINC00293, PRDM11, FZD1, HCG4, GINS3, AKAP8, ATAD5, ERN1, PTPRO, TAPT1, OPRK1, DDIT4L,
SIRT6, GUCY2D, LRRC43, STK16, OGDH, FLG, KIF9, C16orf54, SCRT1, C1RL-AS1, MAGOHB, IRAK4, SNORA74A, NR2E1, DLGAP2, DGKG, VAMP1

Gene list: SNU1077
cell line derived from endometrium (Cancer Cell Line Encyclopedia)
